# Broad nasal tip

Organism: Homo sapiens
Source: DisGeNET, all sources
Class: Finding

Score 0.1 to 0.3 (125):
ACTL6A AGL AGTR2 ALX3 APC ATP6V1A ATP6V1E1 ATRX CDH11 CLCN4 CTNNB1 DLG3 DMD DPYD EIF2S3 ELN EXT2 EXTL3 ACSL4 BPTF FLNB GDI1 HCFC1 HRAS IDUA
IGF1R KIF11 LRP2 MECP2 NRAS PAK3 PDE6D PPP2CA PRKAR1A PTPRF RARB RPS6KA3 SYP TAF1 MAP3K7 TBX2 TFAP2A TFAP2B TSPAN7 KDM6A XRCC4 ZNF711 ZNF41 KAT6A USP9X
OFD1 CDK10 CASK GPAA1 CCNK ARHGEF6 FRMPD4 KIAA0753 MED12 SIX2 TLK2 MID2 KPTN IL1RAPL1 PUF60 CNKSR2 IQSEC2 POGZ PHF8 EXOSC2 ATP6V0A2 FTSJ1 RAB3GAP2 SETBP1 TCTN3
FOXP1 PGAP2 ANKRD11 MLXIPL RLIM TMEM216 KCNK9 PHF21A WAC PRMT7 QRICH1 BCOR ASXL2 PIGV MCTP2 HDAC8 GATAD2B TBC1D24 ARID1B ZSWIM6 ALX4 STEEP1 NXN PORCN UPF3B
CPLANE1 TBL1XR1 ALG13 ASXL3 LAS1L RNF135 SLC9A7 PIGO DOCK7 CCNQ PGAP3 NACC1 RAB39B PTCHD1 ARX ADAMTS18 ARID2 EBF3 KANSL1 SH3PXD2B FAM149B1 ZNF81 KIF7 MYMK USP27X

UMLS: C0426429
